Organism: Saccharomyces cerevisiae S288C
Source: Saccharomyces Genome Database phenotype annotations

Genes whose perturbation gives this phenotype (106):
- ADE3 (trifunctional formate-tetrahydrofolate ligase/methenyltetrahydrofolate cyclohydrolase/methylenetetrahydrofolate dehydrogenase ADE3): null, systematic mutation set PMID:23624539
- AGP3 (amino acid permease AGP3): null, systematic mutation set PMID:23624539
- AIM26 (Aim26p): null, systematic mutation set PMID:23624539
- ALD3 (aldehyde dehydrogenase (NAD(+)) ALD3): null, systematic mutation set PMID:23624539
- ANS1 (Ans1p): null, systematic mutation set PMID:23624539
- API2 (Api2p): null, systematic mutation set PMID:23624539
- APL4 (AP-1 complex subunit gamma): null, systematic mutation set PMID:23624539
- ARC1 (Arc1p): null, systematic mutation set PMID:23624539
- ATG12 (Atg12p): null, systematic mutation set PMID:23624539
- BIO2 (biotin synthase): null, systematic mutation set PMID:23624539
- BUD23 (18S rRNA (guanine1575-N7)-methyltransferase): null, systematic mutation set PMID:23624539
- BUD25 (Bud25p): null, systematic mutation set PMID:23624539
- CAF4 (Caf4p): null, systematic mutation set PMID:23624539
- CCE1 (cruciform cutting endonuclease): null, systematic mutation set PMID:23624539
- CCR4 (CCR4-NOT core exoribonuclease subunit CCR4): null, systematic mutation set PMID:23624539
- CLB6 (B-type cyclin CLB6): null, systematic mutation set PMID:23624539
- CYS3 (cystathionine gamma-lyase CYS3): null, systematic mutation set PMID:23624539
- ELP4 (Elongator subunit ELP4): null, systematic mutation set PMID:23624539
- EOS1 (Eos1p): null, systematic mutation set PMID:23624539
- ERG3 (C-5 sterol desaturase): null, systematic mutation set PMID:23624539
- ERG5 (C-22 sterol desaturase): null, systematic mutation set PMID:23624539
- ESBP6 (Esbp6p): null, systematic mutation set PMID:23624539
- FAB1 (1-phosphatidylinositol-3-phosphate 5-kinase): null, systematic mutation set PMID:23624539
- FIS1 (Fis1p): null, systematic mutation set PMID:23624539
- FKS1 (1,3-beta-D-glucan synthase): null, systematic mutation set PMID:23624539
- FLO1 (flocculin FLO1): null, systematic mutation set PMID:23624539
- FMP27 (Fmp27p): null, systematic mutation set PMID:23624539
- FPT1 (chromatin-associated RNAPIII regulator FPT1): null, systematic mutation set PMID:23624539
- FYV5 (Fyv5p): null, systematic mutation set PMID:23624539
- FYV7 (Fyv7p): null, systematic mutation set PMID:23624539
- HIS6 (1-(5-phosphoribosyl)-5- ((5-phosphoribosylamino)methylideneamino)imidazole-4-carboxamide isomerase HIS6): null, systematic mutation set PMID:23624539
- HSP31 (glutathione-independent methylglyoxalase): null, systematic mutation set PMID:23624539
- IPT1 (inositolphosphotransferase): null, systematic mutation set PMID:23624539
- LAS21 (mannose-ethanolamine phosphotransferase LAS21): null, systematic mutation set PMID:23624539
- LCB3 (sphinganine kinase LCB3): null, systematic mutation set PMID:23624539
- LDB7 (Ldb7p): null, systematic mutation set PMID:23624539
- LEU3 (leucine-responsive transcriptional regulator LEU3): null, systematic mutation set PMID:23624539
- LHS1 (Hsp70 family chaperone LHS1): null, systematic mutation set PMID:23624539
- LTV1 (ribosome biogenesis protein LTV1): null, systematic mutation set PMID:23624539
- MCA1 (Ca(2+)-dependent cysteine protease MCA1): null, systematic mutation set PMID:23624539
- MDM38 (ribosome-binding protein MDM38): null, systematic mutation set PMID:23624539
- MFT1 (Mft1p): null, systematic mutation set PMID:23624539
- MME1 (Mme1p): null, systematic mutation set PMID:23624539
- MRPL28 (mitochondrial 54S ribosomal protein mL40 MRPL28): null, systematic mutation set PMID:23624539
- MUP3 (Mup3p): null, systematic mutation set PMID:23624539
- NCL1 (tRNA (cytosine-C5-)-methyltransferase): null, systematic mutation set PMID:23624539
- NHX1 (bifunctional K:H/Na:H antiporter NHX1): null, systematic mutation set PMID:23624539
- NSR1 (Nsr1p): null, systematic mutation set PMID:23624539
- OST6 (dolichyl-diphosphooligosaccharide--protein glycotransferase): null, systematic mutation set PMID:23624539
- PMS1 (ATP-binding mismatch repair protein): null, systematic mutation set PMID:23624539
- PNG1 (peptide-N4-(N-acetyl-beta-glucosaminyl)asparagine amidase): null, systematic mutation set PMID:23624539
- POS5 (NADH kinase): null, systematic mutation set PMID:23624539
- PRO2 (glutamate-5-semialdehyde dehydrogenase): null, systematic mutation set PMID:23624539
- PRS3 (ribose phosphate diphosphokinase subunit PRS3): null, systematic mutation set PMID:23624539
- RAD55 (putative DNA-dependent ATPase RAD55): null, systematic mutation set PMID:23624539
- REI1 (Rei1p): null, systematic mutation set PMID:23624539
- RIM13 (Rim13p): null, systematic mutation set PMID:23624539
- RNH1 (RNA-DNA hybrid ribonuclease): null, systematic mutation set PMID:23624539
- RPL13A (60S ribosomal protein eL13 RPL13A): null, systematic mutation set PMID:23624539
- RPL13B (60S ribosomal protein eL13 RPL13B): null, systematic mutation set PMID:23624539
- RPL15B (60S ribosomal protein eL15 RPL15B): null, systematic mutation set PMID:23624539
- RPL20A (60S ribosomal protein eL20 RPL20A): null, systematic mutation set PMID:23624539
- RPL20B (60S ribosomal protein eL20 RPL20B): null, systematic mutation set PMID:23624539
- RPL2B (60S ribosomal protein uL2 RPL2B): null, systematic mutation set PMID:23624539
- RPL43B (60S ribosomal protein eL43 RPL43B): null, systematic mutation set PMID:23624539
- RPO41 (DNA-directed RNA polymerase): null, systematic mutation set PMID:23624539
- RPS10B (40S ribosomal protein eS10 RPS10B): null, systematic mutation set PMID:23624539
- RPS16A (40S ribosomal protein uS9 RPS16A): null, systematic mutation set PMID:23624539
- RPS17A (40S ribosomal protein eS17 RPS17A): null, systematic mutation set PMID:23624539
- RPS18A (40S ribosomal protein uS13 RPS18A): null, systematic mutation set PMID:23624539
- RPS18B (40S ribosomal protein uS13 RPS18B): null, systematic mutation set PMID:23624539
- RPS19A (40S ribosomal protein eS19 RPS19A): null, systematic mutation set PMID:23624539
- RPS23A (40S ribosomal protein uS12 RPS23A): null, systematic mutation set PMID:23624539
- RPS24B (40S ribosomal protein eS24 RPS24B): null, systematic mutation set PMID:23624539
- RPS30A (40S ribosomal protein eS30 RPS30A): null, systematic mutation set PMID:23624539
- RPS4B (40S ribosomal protein eS4 RPS4B): null, systematic mutation set PMID:23624539
- RSN1 (Rsn1p): null, systematic mutation set PMID:23624539
- SAM1 (methionine adenosyltransferase SAM1): null, systematic mutation set PMID:23624539
- SCP160 (Scp160p): null, systematic mutation set PMID:23624539
- SIN3 (transcriptional regulator SIN3): null, systematic mutation set PMID:23624539
- SKN1 (beta-glucan synthesis-associated protein SKN1): null, systematic mutation set PMID:23624539
- SNF2 (SWI/SNF catalytic subunit SNF2): null, systematic mutation set PMID:23624539
- SNF8 (ESCRT-II subunit protein SNF8): null, systematic mutation set PMID:23624539
- SRL3 (DNA-binding protein SRL3): null, systematic mutation set PMID:23624539
- SRP40 (Srp40p): null, systematic mutation set PMID:23624539
- SSN2 (Ssn2p): null, systematic mutation set PMID:23624539
- STP22 (ubiquitin-binding ESCRT-I subunit protein STP22): null, systematic mutation set PMID:23624539
- SUR1 (mannosylinositol phosphorylceramide synthase catalytic subunit SUR1): null, systematic mutation set PMID:23624539
- SWI6 (transcriptional regulator SWI6): null, systematic mutation set PMID:23624539
- UAF30 (Uaf30p): null, systematic mutation set PMID:23624539
- UBA3 (NEDD8-activating protein UBA3): null, systematic mutation set PMID:23624539
- VID22 (Vid22p): null, systematic mutation set PMID:23624539
- VPS25 (ESCRT-II subunit protein VPS25): null, systematic mutation set PMID:23624539
- VPS65 (Dubious open reading frame; unlikely to encode a functional protein, based on available experimental and comparative sequence data; not conserved in closely related Saccharomyces species; 75% of ORF overlaps the verified gene SFH1; deletion causes a vacuolar protein sorting defect and blocks anaerobic growth): null, systematic mutation set PMID:23624539
- YBL094C: null, systematic mutation set PMID:23624539
- YDR442W: null, systematic mutation set PMID:23624539
- YDR455C: null, systematic mutation set PMID:23624539
- YFL015C (uncharacterized protein): null, systematic mutation set PMID:23624539
- YHR140W (uncharacterized protein): null, systematic mutation set PMID:23624539
- YLL020C: null, systematic mutation set PMID:23624539
- YLR374C: null, systematic mutation set PMID:23624539
- YML094C-A: null, systematic mutation set PMID:23624539
- YNG1 (Yng1p): null, systematic mutation set PMID:23624539
- YPK1 (serine/threonine protein kinase YPK1): null, systematic mutation set PMID:23624539
- YPL102C: null, systematic mutation set PMID:23624539
- YPT32 (Rab family GTPase YPT32): null, systematic mutation set PMID:23624539

Phenotype: resistance to chemicals: decreased (chitosan)
Parent terms: is a resistance to chemicals: decreased
